# CD14-low, CD16-positive monocyte - Bone Marrow

Organism: Homo sapiens
Source: Enrichr library HuBMAP ASCTplusB augmented 2022
Set type: marker genes of a cell type
Resource: https://hubmapconsortium.github.io/ccf-asct-reporter/

Genes (106):
ADAP2 HCK C3AR1 PTPRJ LILRB3 IFI30 IFITM3 FCGR1BP PILRA SGK1 SIRPB2 IPCEF1 SGSH SIGLEC7 CD300E MS4A7 MAFB IER3 SLC11A1 GNLY MNDA MPEG1 F5 DOK2 AOAH
FCGR2C FCGR1A TLR2 FCGR3A IL10RA CLEC7A FCER1G FGR TYROBP MS4A14 SIGLEC9 LILRA1 TLR4 FYB1 VNN2 CLEC12A CLEC1B CLEC4E ITGAM TLR8 SERPINA1 LILRA5 CD1D MCEMP1 KCNE3
S100A9 LILRB2 FPR1 LST1 GIMAP4 CXCL16 FCN1 CD14 SLC15A3 FCGR2A IGSF6 HAL FGL2 VSIG4 S100A12 NOD2 CYBB SLC26A11 S100A8 CCR1 CR1 LGALS3 MS4A6A CD101 HMOX1
SIRPB1 GAS7 NFAM1 SLC7A7 TREM1 LYZ HK3 ALOX5 GPR65 SLC24A4 C5AR1 LRRC25 ITGAX NLRC4 NCF2 PTAFR CD93 LRG1 CFP ICAM1 HES4 ADGRE1 ACP3 APOBR RASGRP4
LILRB1 P2RY13 LILRA6 BCL6 PRF1 HELZ2
